Organism: Homo sapiens
Source: Harmonizome dataset GeneRIF Biological Term Annotations
Set type: biological term
Association: gene-biological term associations from literature-supported statements describing functions of genes
Measurement: association by literature curation

Genes (8):
PIK3R1, EPB41, BANF1, ESR1, IL27, TNF, ESR2, MPP1

Set: p55
